# U2 snRNA 3'-end processing

Organism: Macaca mulatta
Source: Gene Ontology annotations
Aspect: biological process
Evidence codes: IEA electronic annotation

Any process involved in forming the mature 3' end of a U2 snRNA molecule.

Genes annotated directly (1):
- INTS1 (integrator complex subunit 1): involved in, IEA

Identifier: GO:0034474
Synonyms: U2 snRNA 3' end processing
Parent terms: is a snRNA 3'-end processing
